Situs Inversus MP:0002766
Mus musculus, Enrichr library MGI Mammalian Phenotype Level 4 2024

Set type: genes associated with a phenotype
Resource: http://www.informatics.jax.org/

Genes (38):
Anks6 Arl2bp Atmin Bicc1 Cc2d2a Ccdc40 Cfc1 Cited2 Clxn Dand5 Dll1 Dnaaf5 Dnah11 Dnah5 Dnai2 Foxj1 Gdf1 H13 Ift122 Invs Kif3a Lefty1 Mbd4 Megf8 Mgrn1
Mks1 Mgat1 Mosmo Nme7 Odad3 Pierce1 Pitx2 Pkd1l1 Pkd2 Rfx3 Tgif1 Zic3 Zmynd10
